Organism: Macaca mulatta
Source: Gene Ontology annotations
Aspect: biological process
Evidence codes: IBA biological aspect of ancestor; IEA electronic annotation

Genes annotated directly (2):
- INSIG1 (insulin induced gene 1): involved in, IBA; IEA
- INSIG2 (insulin induced gene 2): involved in, IBA; IEA

GO term: SREBP-SCAP complex retention in endoplasmic reticulum
Any process in which the SREBP-SCAP complex is maintained in the endoplasmic reticulum and prevented from moving elsewhere. The SREBP-SCAP complex is formed by the association of sterol regulatory element binding protein (SREBP) and SREBP-cleavage-activating protein (SCAP). In the absence of sterols, the SREBP-SCAP complex is packaged into COPII vesicles and travels to the Golgi apparatus to be processed. In the presence of sterols, the complex binds ER-resident proteins such as INSIG, which retain the complex in the ER.
Identifier: GO:0036316
Parent terms: is a maintenance of protein localization in endoplasmic reticulum; is a negative regulation of SREBP signaling pathway; part of cellular response to sterol
